Organism: Canis lupus familiaris
Source: Gene Ontology annotations
Aspect: biological process
Evidence codes: IBA biological aspect of ancestor; IEA electronic annotation

Genes annotated directly (1):
- TRIM11 (tripartite motif containing 11): involved in, IBA; IEA

Genes annotated directly: involved in, IEA (7):
- PML (PML nuclear body scaffold)
- TRIM21 (tripartite motif containing 21)
- TRIM25 (tripartite motif containing 25)
- CHMP3 (charged multivesicular body protein 3)
- TRIM28 (tripartite motif containing 28)
- TRIM32 (tripartite motif containing 32)
- TRIM8 (tripartite motif containing 8)

GO term: suppression of viral release by host
A process in which a host organism stops, prevents or reduces the frequency, rate or extent of the release of a virus with which it is infected, from its cells.
Identifier: GO:0044790
Synonyms: down regulation of release of virus from host; down regulation of viral exit; down regulation of viral release; down regulation of viral release from host cell; down regulation of viral shedding; down-regulation of release of virus from host
Parent terms: is a defense response to virus
